Majewski Syndrome
Homo sapiens, Enrichr library DisGeNET

Set type: genes associated with a disease
Resource: https://www.disgenet.org

Genes (17):
WDR35 KIAA0586 DYNC2LI1 DYNC2I1 TTC21B IFT172 DYNC2H1 DYNC2I2 IFT52 IFT140 EVC CEP120 NEK1 IFT54 DYNLT2B FUZ EVC2
